Organism: Mus musculus
Source: Alliance of Genome Resources disease annotations
Evidence codes: IEA electronic annotation

Associated genes (1):
- Tmem67 (transmembrane protein 67): implicated via orthology, IEA based on tmem67 (Dre)

Further genes annotated to more specific terms (3):
- Zbtb16 (zinc finger and BTB domain containing 16)
- Vangl1 (VANGL planar cell polarity 1)
- Notch3 (notch 3)

Disease: meningocele
A spina bifida that is characterized by herniation of the meninges between the vertebrae.
Identifier: DOID:1088
Synonyms: Acquired Meningocele; acquired meningoceles; herniation of meninges; Meningeal Herniation; meningeal herniations; Meninges Herniation
Parent terms: is a spina bifida; is a enterocele
Child terms with annotated genes: caudal regression syndrome (2); lateral meningocele syndrome (1)
